Organism: Homo sapiens
Source: miEAA, TransmiR Transcription factors precursor

microRNAs (1):
- hsa-mir-31

microRNA set: ZBTB4
